Organism: Rattus norvegicus
Source: Gene Ontology annotations
Aspect: biological process
Evidence codes: IBA biological aspect of ancestor; IEA electronic annotation; IEP expression pattern; IMP mutant phenotype; ISO sequence orthology

Genes annotated directly (11):
- Asic2 (acid sensing ion channel subunit 2): acts upstream of or within, ISO
- Asic3 (acid sensing ion channel subunit 3): acts upstream of or within, ISO
- Fmr1 (fragile X messenger ribonucleoprotein 1): involved in, IEP PMID:12591163
- Igf1 (insulin-like growth factor 1): involved in, IMP PMID:21037532
- Lhfpl5 (LHFPL tetraspan subfamily member 5): involved in, IBA
- Piezo2 (piezo-type mechanosensitive ion channel component 2): involved in, ISO
- Scn10a (sodium voltage-gated channel alpha subunit 10): involved in, IEA; ISO
- Scn11a (sodium voltage-gated channel alpha subunit 11): involved in, ISO
- Scn9a (sodium voltage-gated channel alpha subunit 9): involved in, ISO
- Serpine2 (serpin family E member 2): acts upstream of or within, ISO
- Trpa1 (transient receptor potential cation channel, subfamily A, member 1): involved in, IEA; ISO

Further genes annotated to more specific terms (46):
Ntrk1, Pdzd7, Whrn, Kcnq1, Fyn, Myc, Strc, Pjvk, Adgrv1, Cacnb3, Tmem120a, Chrna5, Cxcr4, Itga2, Scn1a, Rest, Chrna9, Ptprq, Kit, Tlr4, Tnf, Chrna10, Mkks, Mir15b, Tmc1,
Pawr, Tmc2, Kcnk4, Tmem87a, Htr2a, Phf24, Bace1, Grin2b, Kcnk2, Htr7, Col11a1, Cxcl12, Sox2, Slc12a2, Atp2b2, Hpn, Pcdh15, Grm8, Kcna1, Mir338, Il18

GO term: detection of mechanical stimulus involved in sensory perception
The series of events in which a mechanical stimulus is received and converted into a molecular signal as part of sensory perception.
Identifier: GO:0050974
Synonyms: sensory detection of mechanical stimulus; sensory detection of mechanical stimulus during sensory perception; sensory perception, sensory detection of mechanical stimulus; sensory perception, sensory transduction of mechanical stimulus; sensory transduction of mechanical stimulus; sensory transduction of mechanical stimulus during sensory perception
Parent terms: is a detection of stimulus involved in sensory perception; is a detection of mechanical stimulus; part of sensory perception of mechanical stimulus
Child terms with annotated genes: detection of mechanical stimulus involved in sensory perception of sound (22); detection of mechanical stimulus involved in sensory perception of pain (25); detection of mechanical stimulus involved in equilibrioception (2); detection of mechanical stimulus involved in sensory perception of touch (4)
